Compound: sodium fluoride
Species: Homo sapiens
Database: DSigDB
Evidence: PubChem bioassay activity

Targets (2):
- PTPN5 (protein tyrosine phosphatase non-receptor type 5)
- PTPRK (protein tyrosine phosphatase receptor type K)
